Organism: Homo sapiens
Source: HGNC gene groups

Members (20):
GALNT1 GALNT10 GALNT11 GALNT12 GALNT13 GALNT14 GALNT15 GALNT16 GALNT17 GALNT18 GALNT2 GALNT3 GALNT4 GALNT5 GALNT6 GALNT7 GALNT8 GALNT9 GALNTL5 GALNTL6

Gene group: Polypeptide N-acetylgalactosaminyltransferases (GALNT)
In enzymology, a polypeptide N-acetylgalactosaminyltransferase ( EC 2.4.1.41 ) is an enzyme that catalyzes the chemical reaction   UDP-N-acetyl-D-galactosamine + polypeptide UDP + N-acetyl-D-galactosaminyl-polypeptide   Thus, the two substrates of this enzyme are UDP-N-acetyl-D-galactosamine and polypeptide, whereas its two products are UDP and N-acetyl-D-galactosaminyl-polypeptide.  This enzyme belongs to the family of glycosyltransferases, specifically the hexosyltransferases. This enzyme participates in o-glycan biosynthesis and glycan structures - biosynthesis 1. It has 2 cofactors : manganese, and calcium.
Identifier: HGNC group 433
Parent terms: subgroup of Glycosyltransferases
